Organism: Caenorhabditis elegans
Source: WormEnrichr library Phenotypes WormBase 2018
Set type: genes associated with a phenotype

Genes (28):
- atp-3 (Oligomycin sensitivity conferral protein)
- daf-16 (Forkhead box protein O)
- daf-25 (Dauer abnormal formation protein 25)
- egl-32
- egl-4 (cGMP-dependent protein kinase;cGMP-dependent protein kinase egl-4)
- F21H12.3 (uncharacterized protein)
- grk-2 (G protein-coupled receptor kinase 2)
- heri-1 (Chromo domain-containing protein)
- hyls-1 (Centriolar and ciliogenesis-associated protein hyls-1;Hydrolethalus syndrome protein 1 homolog)
- myrf-1 (Myelin regulatory factor homolog 1, N-terminal)
- nrf-5 (Nose resistant to fluoxetine protein 5)
- nsy-1 (Mitogen-activated protein kinase kinase kinase nsy-1;mitogen-activated protein kinase kinase kinase)
- odr-1 (guanylate cyclase)
- odr-2 (Homolog of Odr-2 (Two);Protein quiver;Protein sleepless)
- odr-3 (Guanine nucleotide-binding protein alpha-17 subunit)
- odr-5
- odr-6
- osm-5 (Intraflagellar transport protein 88 homolog)
- ptc-1 (Protein patched homolog 1;SSD domain-containing protein)
- ptc-2 (pseudo)
- qua-1 (Protein qua-1)
- R13H8.3 (ncRNA)
- R13H8.4 (ncRNA)
- R13H8.5 (ncRNA)
- rgs-3 (RGS domain-containing protein;Regulator of G-protein signaling rgs-3)
- rpi-2 (Protein XRP2)
- vha-6 (V-type proton ATPase 116 kDa subunit a 3)
- wdr-60 (WD Repeat protein)

Gene set: isoamyl alcohol chemotaxis defective WBPhenotype:0000304
